Organism: Mus musculus
Source: miEAA, NPInter mature

microRNAs (1):
mmu-miR-342-3p

microRNA set: NONMMUG007556
